Organism: Rattus norvegicus
Source: Gene Ontology annotations
Aspect: cellular component
Evidence codes: IEA electronic annotation; ISO sequence orthology

Genes annotated directly (1):
- Jchain (joining chain of multimeric IgA and IgM): part of, IEA; ISO

GO term: monomeric IgA immunoglobulin complex
A protein complex composed of two identical immunoglobulin heavy chains of an IgA isotype and two identical immunoglobulin light chains, held together by disulfide bonds, and present in the extracellular space, in mucosal areas or other tissues, or circulating in the blood or lymph.
Identifier: GO:0071748
Synonyms: monomeric IgA antibody
Parent terms: is a IgA immunoglobulin complex, circulating
